# H3K27me3 MEL cell line mm9

Organism: Mus musculus
Source: Enrichr library ENCODE Histone Modifications 2015
Set type: genes marked by a histone modification in a cell type, from ChIP-seq
Resource: http://genome.ucsc.edu/ENCODE/downloads.html

Genes (2672):
0610030E20Rik, 1110004F10Rik, 1110032F04Rik, 1500015L24Rik, 1600029O15Rik, 1700003G18Rik, 1700003M07Rik, 1700006A11Rik, 1700006H21Rik, 1700007P06Rik, 1700009J07Rik, 1700012B07Rik, 1700012B09Rik, 1700012I11Rik, 1700013D24Rik, 1700016L21Rik, 1700020L24Rik, 1700021N21Rik, 1700022A21Rik, 1700023C21Rik, 1700024G13Rik, 1700025B11Rik, 1700025G04Rik, 1700026D11Rik, 1700028B04Rik,
1700031A10Rik, 1700031M16Rik, 1700041C23Rik, 1700042O10Rik, 1700044C05Rik, 1700046C09Rik, 1700047L14Rik, 1700047M11Rik, 1700055C04Rik, 1700061I17Rik, 1700065J11Rik, 1700065J18Rik, 1700066O22Rik, 1700084F23Rik, 1700085C21Rik, 1700092C02Rik, 1700108F19Rik, 1700125G02Rik, 1810019D21Rik, 1810044D09Rik, 1810053B23Rik, 1810064F22Rik, 1810065E05Rik, 2010310C07Rik, 2210416O15Rik,
2210420H20Rik, 2300002M23Rik, 2310015D24Rik, 2310030G06Rik, 2310043O21Rik, 2410003L11Rik, 2410004I01Rik, 2410124H12Rik, 2410137M14Rik, 2610203C22Rik, 2610528J11Rik, 2810442N19Rik, 2810459M11Rik, 2900076A07Rik, 3010001F23Rik, 3110021N24RIK, 3110099E03Rik, 3830403N18Rik, 3930402G23Rik, 4632428C04Rik, 4833419F23Rik, 4922502H24Rik, 4930402K13Rik, 4930407I10Rik, 4930417O13Rik,
4930441J16Rik, 4930442L01Rik, 4930444F02Rik, 4930447C04Rik, 4930448H16Rik, 4930449E18Rik, 4930455D15Rik, 4930455F16Rik, 4930471M09Rik, 4930500F04Rik, 4930500L23Rik, 4930512B01Rik, 4930519G04Rik, 4930522H14Rik, 4930524B15Rik, 4930524C18Rik, 4930527F14Rik, 4930539C22Rik, 4930542C21Rik, 4930547E08Rik, 4930552P12Rik, 4930558K02Rik, 4930562C15Rik, 4930563E18Rik, 4930579F01Rik,
4930593C16Rik, 4931429L15Rik, 4931430N09Rik, 4931431B13Rik, 4932702P03Rik, 4933401D09Rik, 4933404G15Rik, 4933406I18Rik, 4933407G14Rik, 4933407I05Rik, 4933407L21Rik, 4933411K16Rik, 4933417O13Rik, 4933424G06Rik, 4933427D06Rik, 4933429K18Rik, 4933432G23Rik, 4933439K11Rik, 5033404E19Rik, 5330434G04Rik, 5430434I15Rik, 5730412P04Rik, 5730435O14Rik, 5830418P13Rik, 6330409D20Rik,
6430584L05Rik, 6720483E21Rik, 7420700N18Rik, 8030443G20Rik, 8430437L04Rik, 9030404E10Rik, 9130230L23Rik, 9230112D13Rik, 9330175E14Rik, 9430069I07Rik, 9630028B13Rik, 9830132P13Rik, a, A430088P11Rik, A430093F15Rik, A4gnt, A630023A22Rik, A630075F10Rik, A630077J23Rik, A730018C14Rik, A730043L09Rik, A730085K08Rik, A930004D18Rik, A930006I01Rik, A930018P22Rik,
AA388235, Aadac, Aadacl2, Aadacl2fm1, AB099516, Abat, Abca5, Abcb1a, Abcc2, Abcc3, Abcg5, Abcg8, Abhd15, Abhd3, Abi3bp, Ablim1, Ablim3, Abo, Abr, Acaa1b, Accsl, Ace3, Ccr10, Ccr9, Acot1, Acot3,
Acot5, Acox2, Acoxl, Acp7, Acsl6, Acsm3, Actl6b, Actl9, Actn1, Acvr2b, Acvrl1, Ada, Adad1, Adad2, Adam2, Adam33, Adamts6, Adamtsl2, Adar, Adcy8, Add2, Add3, Adgra2, Adgrg5, Adh1,
Adh4, Adh6-ps1, Adh6a, Adh7, Adipoq, Adm, Adora1, Adra2b, Adrb2, Aebp1, Afap1l1, Afap1l2, Afm, Agbl3, Ago4, Agpat3, Agr3, Agtr1b, AI118078, AI197445, AI661453, AI836003, Aicda, Aif1l, Prg3,
Aire, Akr1b8, Akr1cl, Aldh1a2, Aldh1a3, Aldh1b1, Aldh1l1, Aldh3a1, Aldh3b1, Aldh3b2, Aldh5a1, Aldob, Alox12, Alox12b, Alox12e, Alox15, Alox5, Alox8, Mak, Alpl, Alppl2, Amdhd1, Amotl1, Amy1, Ang4,
Ankmy1, Ankrd35, Ankrd44, Ankrd63, Ankrd7, Ano10, Antxr1, Anxa13, Anxa3, Anxa6, Aox2, Ap1g1, Ap3b2, Apba1, Hap1, Aph1b, Apobec4, Apod, Apoh, Apol7e, Appl2, Aqp2, Aqp4, Aqp6, Areg,
Arf3, Arfip1, Arg2, Arhgap17, Arhgap20os, Arhgap26, Arhgef19, Arhgef37, Arhgef38, Arid3c, Arl5a, Armc10, Armc2, Armcx1, Armcx3, Armcx4, Armcx6, Arpc5, Arpin, Arr3, Arsi, Art2a, Art2b, Art5, Arxes2,
Asap3, Asb10, Asb2, Asb4, Asb8, Asf1a, Asgr1, Asz1, Atcay, Atf3, Atp12a, Atp1a2, Atp1a4, Atp1b4, Atp5mg, Atp6v0a1, Atp6v1c2, AU021092, Avpr1b, AW495222, AY358078, Azgp1, B020004C17Rik, B230119M05Rik, B230216N24Rik,
B230217C12Rik, B3gnt5, B430212C06Rik, B4galnt2, B4galnt3, B4galnt4, B930025P03Rik, Baalc, Bace1, Bach2, Bahcc1, Banf2, Baz2b, Bbs2, Bbs7, BC022687, BC024139, BC024582, BC048562, BC049352, BC049730, BC051070, BC051142, BC051628, BC061194,
BC089597, BC100451, Bcan, Bcl2, Bco2, Best3, Bhlha9, Bhmt, Bicdl1, Bik, Birc7, Blmh, Blvrb, Bmal1, Bmi1, Bmp10, Bmp5, Bmp8b, Bpi, Bpifa6, Bpifb1, Bpifc, Braf, Brdt, Brsk1,
Brwd1, Bsn, Bsnd, Bst1, Btg4, Btn2a2, Btnl1, Btnl2, Btnl4, Btnl9, C030018K13Rik, C1qtnf6, C1qtnf9, C2cd4d, C330024C12Rik, C4bp, C5ar1, C7, C87499, C9, Ca11, Ca12, Ca13, Ca14, Ca4,
Cabp2, Cacna1f, Cacna1g, Cacnb3, Cacng7, Cadm4, Calcoco2, Calcrl, Calhm1, Calhm4, Camk2a, Camkv, Capstert, Card14, Carmn, Caskin1, Casq1, Catsper4, Cavin1, Cbx2, Cby2, Ccdc102a, Ccdc110, Ccdc121, Ccdc126,
Ccdc136, Ccdc162, Ccdc172, Ccdc182, Ccdc187, Ccdc192, Ccdc30, Ccdc33, Ccdc38, Ccdc40, Ccdc42, Ccdc69, Ccdc70, Ccdc73, Ccdc80, Ccdc81, Ccdc88a, Ccdc89, Ccdc92b, Ccl22, Ccl26, Ccl3, Ccl4, Ccl6, Ccn5,
Ccnq-ps2, Ccr6, Ccr7, Ccsap, Cd109, Cd14, Cd160, Cd177, Cd1d2, Cd207, Cd209g, Cd22, Cd244a, Cd300lf, Cd3e, Cd4, Cd5l, Cd6, Cd70, Cd79b, Cd86, Cd9, Cdc42bpa, Cdc42bpb, Cdc42ep1,
Cdhr3, Cdk15, Cdkl1, Cdkl2, Cdr2, Cdsn, Cdx2, Ceacam-ps1, Ceacam15, Ceacam16, Cebpa, Cela3a, Celf5, Celsr2, Cenpf, Cep112, Cep170b, Cerk, Ces2a, Ces2c, Ces2f, Ces3a, Ces3b, Ces4a, Cfap144,
Cfap206, Cfap263, Cfap276, Cfap65, Cfap92, Cga, Cgn, Cgnl1, Ch25h, Chi3l1, Chit1, Chmp1b, Chn1, Chrdl2, Chrna1, Chrna5, Chrnb2, Chrnb4, Chrnd, Chrng, Chst11, Chst3, Cib3, Cib4, Cidea,
Ciita, Cimap1d, Cimip2c, Cimip3, Cimip4, Ciroz, Ckap4, Ckm, Ckmt1, Ckmt2, Clca1, Clcf1, Clcnka, Clcnkb, Cldn19, Cldn3, Clec12b, Clec1a, Clec1b, Clec2l, Clec4a1, Clec4f, Clec7a, Clec9a, Clint1,
Clk3, Clps, Clpsl2, Clrn2, Clstn2, Cma1, Cma2, Cmah, Cmtm2a, Cmtm4, Cndp1, Cnep1r1, Cnga1, Cnih3, Cnksr1, Cnn1, Cnnm2, Cnpy1, Cnrip1, Cntn2, Cntnap1, Col15a1, Col18a1, Col1a1, Col1a2,
Col5a3, Col8a2, Colec10, Colgalt2, Commd3, Commd7, Cops2, Copz2, Coq7, Coro2a, Coro2b, Cpa2, Cpa4, Cpa5, Cplx3, Cpn2, Cpne5, Cpne6, Crabp1, Cracdl, Crbn, Creb3l1, Crx, Crxos, Cryaa,
Cryab, Crygb, Crygn, Cryzl1, Csf1, Csf1r, Csf3r, Cspg4, Csrp3, Cst6, Csta1, Cstdc4, Ctdsp2, Ctla4, Ctnnb1, Ctrc, Ctsg, Ctss, Ctxn2, Cuedc1, Cutal, Cwh43, Cx3cl1, Cxcl1, Cxcl11,
Cxcl15, Cxcl16, Cxcl2, Cxcl9, Cxcr5, Cxxc5, Cybb, Cyct, Cygb, Cym, Cyp11a1, Cpn1, Cyp1a2, Cyp2d10, Cyp2d11, Cyp2d22, Cyp2e1, Cyp2r1, Cyp3a13, Cyp4a14, Cyp4a31, Cyp4f14, Cyp4f15, Cyp4f16, Cyp4f18,
Cyria, Cys1, Cysltr2, Cystm1, D030045P18Rik, D430041D05Rik, D630023F18Rik, D630029K05Rik, D6Ertd527e, D930007P13Rik, Dbh, Dbhos, Dbn1, Dchs1, Dcp1a, Dcpp1, Dcst1, Ddc, Ddo, Ddr2, Ddx52, Cr2, Defb14, Defb20, Defb21,
Defb22, Defb26, Defb28, Defb37, Defb42, Defb47, Dennd11, Dhh, Dhrs2, Dhx32, Dio1, Dipk1b, Dixdc1, Dlec1, Dlg1, Dlk2, Dll4, Dlx3, Dlx4, Dlx4os, Dlx6os1, Dmc1, Dmkn, Dmrtc2, Dnaaf11,
Dnah11, Dnah2, Dnai1, Dnajb13, Dnajb14, Dnajc18, Dnajc24, Dnajc5g, Dnase2b, Dnmt3a, Dnmt3b, Dnmt3l, Dntt, Dock4, Dock6, Dok4, Dok7, Dpep1, Dpm3, Dppa3, Dppa5a, Dpys, Dpysl5, Dram1, Draxin,
Drc11l, Drc12, Drc2, Drc5, Drc7, Dsp, Dstn, Dthd1, Duox1, Dusp15, Dusp21, Dusp29, Dusp8, Dync2li1, Dynll2, Dynlt3, Dzank1, E030024N20Rik, E030044B06Rik, E130114P18Rik, E230016K23Rik, E330017L17Rik, Ear6, Ear7, Ebi3,
Echdc2, Ecscr, Edaradd, Eefsec, Efcab15, Efcab3, Efhd1, Efhd2, Efna1, Efna2, Efna3, Efr3b, Efs, Egflam, Eif2ak4, Eif4a3, Eif4e1b, Elapor1, Elf5, Elobl, Elovl3, Elovl7, Emcn, Eml5, Emx2,
Emx2os, Enam, Endou, Enho, Enpp1, Enthd1, Entpd2, Entpd8, Epb41l1, Epcip, Ephx1, Epn3, Eppin, Eppk1, Epo, Epx, Erbb2, Erbb3, Ereg, Erg, Esd, Esr2, Esrp2, Etnk2, Etnppl, Ets1,
Etv4, Etv6, Eva1c, Evpl, Exoc1l, Exoc6b, Ezh1, F11r, F12, F5, F7, Fa2h, Fabp1, Fads3, Fads6, Faim2, Fam110c, Fam114a1, Fam131c, Fam163a, Fam163b, Fam169b, Fam171a2, Fam171b, Fam184b,
Fam186a, Fam186b, Fam217a, Fam219a, Fam219aos, Fam220a, Fam222a, Fam227b, Fam240a, Fam50b, Fam91a1, Fancc, Fank1, Fat2, Fblim1, Fbln2, Fbp1, Fbxl13, Fbxl16, Fbxo15, Fbxo16, Fbxo2, Fbxo25, Fbxo27, Fbxo34,
Fbxo40, Fbxo43, Fbxo44, Fbxw10, Fcna, Fcnb, Fcrl5, Fcrl6, Fer1l4, Ffar3, Fgb, Fgf2, Fgfr1, Fgl1, Fgr, Fhdc1, Fhod1, Fhod3, Figla, Fignl1, Filip1, Fkbp6, Fkbp9, Flt4, Flywch2,
Fmnl1, Fmnl3, Fmo2, Fmo5, Fmo9, Fmod, Fndc10, Fndc4, Fndc5, Folr1, Folr2, Fos, Foxa3, Foxi1, Foxj1, Foxn4, Foxo1, Foxo6, Foxs1, Frk, Frmd5, Frmd6, Frmpd3, Fsd1l, Fshb,
Fut1, Fut2, Fut2b, Fut4, Fut4-ps1, Fxyd2, Fxyd3, Fzd2, Fzd3, Fzd4, G630071F17Rik, G6pc1, Gabrr1, Azin2, Gal3st4, Galk2, Galm, Galnt11, Galnt15, Galnt16, Galnt9, Galp, Gapvd1, Garin1b, Garin3,
Garin4, Garin5b, Gas2l2, Gast, Gata5os, Gbf1, Gbp2, Gbp5, Gbx1, Gcgr, Gcm2, Gcnt1, Gcnt3, Gcsam, Gdpd5, Gfra3, Gh, Ghrh, Gja10, Gja5, Gja8, Gjb1, Gjc1, Gjc3, Gkn1,
Gkn2, Gkn3, Gldnos, Glipr1l2, Glis1, Glis2, Glt6d1, Glt6d2, Gltd3, Gm10248, Gm10532, Gm10649, Gm10684, Gm10768, Gm10857, Gm10863, Gm11190, Gm11437, Gm11529, Gm11541, Gm11544, Gm11545, Gm11627, Gm11961, Gm11978,
Gm12070, Gm12253, Gm12409, Gm12709, Gm13031, Gm13288, Gm136, Gm13807, Gm14207, Gm14496, Gm1527, Gm15348, Gm15401, Gm15910, Gm16130, Gm1647, Gm16548, Gm16702, Gm16863, Gm16894, Gm16998, Gm17455, Gm17745, Gm17762, Gm19424,
Gm19583, Gm19619, Gm1968, Gm20139, Gm20755, Gm2176, Gm266, Gm3230, Gm38404, Gm4792, Gm4871, Gm4922, Gm4956, Gm5, Gm5086, Gm5134, Gm525, Gm53, Gm5535, Gm5766, Gm5779, Gm57858, Gm5820, Gm829, Gm839,
Gm8439, Gm8801, Gm973, Gm9899, Gm9926, Gmnc, Gnat1, Gnb5, Gne, Gng11, Gngt1, Gnl2, Gnrhr, Gorasp2, Gp6, Gpam, Gpat3, Gphb5, Gpld1, Gpr15, Gpr155, Gpr162, Gpr171, Gpr173, Gpr20,
Gpr33, Gpr61, Gpr83, Gpr87, Gprasp2, Gpsm1, Gpx2, Gpx5, Gpx8, Grap, Grb7, Greb1l, Grhl3, Grk1, Gsdma, Gsdma2, Gsdme, Gstm3, Gstm6, Gstm7, Gstt4, Gsx2, Gtf3c3, Gtsf1, Gucy2d,
Gucy2e, Gucy2f, Gxylt2, Gzmc, Gzmd, Gzme, Gzmg, Gzmn, H13, H1f7, H1f9, H2-Aa, H2-Ea, H2-Eb2, H2-K2, H2-M10.5, H2-M10.6, H2-Q1, H2-T3, H2ac1, H2ac25, H2az1, H2bc1, H2bc26, H2bc27,
H2bl1, H2bw2, Habp2, Habp4, Hacd1, Hacd2, Hamp2, Hand1, Hapln2, Hba-x, Hbq1a, Hc, Hcar1, Hck, Hcn2, Hcrt, Hcrtr1, Hdhd5, Hectd2, Hecw1, Helz, Henmt1, Hepacam, Hepacam2, Hephl1,
Hes1, Hes5, Hesx1, Hey2, Heyl, Hid1, Higd1c, Hipk2, Hjv, Hmgb1-rs17, Hmx3, Hnf4aos, Hoga1, Cpd, Hormad1, Hotair, Hoxb1, Hoxb2, Hoxb3, Hoxb5, Hoxb6, Hoxb8, Hoxc11, Hoxc12, Hoxc13,
Hoxd10, Hoxd11, Hoxd12, Hp, Hpcal4, Hpse, Hpse2, Hsd17b3, Hspb1, Hspb2, Hspb3, Hspb7, Htr1d, Htr3a, Htr3b, Htr4, Hus1, Hyal6, Hykk, I730028E13Rik, Iapp, Ica1l, Icosl, Ifi203, Ifi211,
Ifit1, Ifit1bl2, Ifit3b, Ifitm1, Ifitm6, Ifna1, Ifna11, Ifna15, Ifna2, Ifna4, Ifna5, Ifna6, Ifna7, Ifna9, Ifnab, Ifnb1, Ifnl3, Ifnlr1, Igdcc3, Igf1, Igf1r, Igf2bp2, Igf2r, Igfals, Igfbp6,
Igfbpl1, Igfn1, Igsf21, Igsf9, Iho1, Iigp1, Ikzf3, Ikzf4, Il10, Il10ra, Il11, Il12b, Il12rb2, Il15ra, Il17d, Il17re, Il18, Il18rap, Il19, Il1r2, Il2, Il20ra, Il21, Il22, Il22ra1,
Il24, Il27, Il2ra, Il31, Il33, Il5, Il6, Il6ra, Inf2, Inhbc, Insrr, Iqcf3, Iqcf4, Iqcf6, Iqsec2, Irf1, Irf5, Irf6, Islr2, Itga3, Itga6, Itga7, Itgad, Itgam, Itgax,
Itgb5, Itk, Itln1, Itsn1, Izumo1, Izumo1r, Jade2, Jaml, Jchain, Jhy, Jph4, Kazald1, Kbtbd12, Kcne1, Kcne2, Kcne5, Kcng2, Kcng4, Kcnh3, Kcnh4, Kcnh6, Elk3, Kcnip3, Kcnj1, Kcnj10,
Kcnj12, Kcnj9, Kcnk16, Kcnn3, Kcnq1, Kcp, Kctd12b, Kctd19, Keg1, Kif17, Kif27, Kifc3, Kirrel2, Kiss1, Klb, Klf14, Klhdc1, Klhdc8a, Klhl30, Klhl31, Klhl33, Klhl38, Klhl7, Klrb1b, Klre1,
Klrg2, Kremen1, Krr1, Krt1, Krt10, Krt18, Krt20, Krt222, Krt24, Krt25, Krt26, Krt27, Krt28, Krt72, Krt76, Krt77, Krt78, Krt8, Krt81, Krtap10-24, Krtap10-33, Krtap10-4, Krtap12-1, Krtap12-20, Krtap12-21,
Krtap4-9, Krtap5-1, Krtap5-4, Krtap9-3, Krtdap, Lad1, Lamb2, Lamc3, Lancl3, Larp4, Lats2, Lax1, Lbhd2, Lclat1, Lcn10, Lcn11, Lcn2, Nrl, Lcn4, Lcn5, Lcn6, Lcn8, Lcn9, Lcorl, Lctl, Ldc1,
Ldlrad4, Lemd1, Lep, Lgals2, Lgalsl, Lgi3, Lhfpl4, Lhfpl5, Lhx1, Lhx1os, Lhx4, Liat1, Lilra5, Lima1, Lin28b, Lingo1, Lingo4, Liph, Lipi, Lmntd2, Lmod1, Lmtk2, Lmtk3, Lnx1, LOC171588,
Lonrf2, Loxl2, Loxl3, Lpl, Lpo, Lrp1, Lrp11, Lrpap1, Lrrc1, Lrrc15, Lrrc17, Lrrc23, Lrrc32, Lrrc36, Lrrc37, Lrrc3c, Lrrc4b, Lrrc63, Lrrc71, Lrrc72, Lrrc74a, Lrrc74b, Lrrn2, Ltbp3, Ly6i,
Ly6m, Ly9, Lyg1, Lyg2, Lypd11, Lypd2, Lypd4, Lypd5, Lypd8l, Lypd9, Lyve1, Lyz1, Lyz2, Lyz3, Lyzl6, Fez1, Lzts1, M1ap, Macroh2a1, Magix, Majin, Mall, Man1a, Maneal, Map1a, Map2k6,
Map3k1, Map3k20, Map3k5, Map3k7cl, Map3k8, Gckr, Map7, Mapk11, Mapre2, Mapre3, Marchf10, Mark1, Mas1, Mat1a, Matn2, Matn3, Matn4, Mb, Mbnl3, Mc3r, Mcam, Mcemp1, Mchr1, Mcm9, Mcpt-ps1,
Mcpt4, Mcpt8, Mecr, Medag, Mei1, Meikin, Meiob, Meioc, Meox1, Mep1b, Mertk, Mettl21c, Mgam, Mgat4d, Mgat5b, Mgll, Mgp, Mgst3, Mhrt, Mical3, Mid2, Miox, Mir100hg, Mir101c, MIR1186B,
Mir129-1, Mir135b, Mir143, Mir145a, Mir147, Mir152, Mir1932, Mir193b, MIR1940, Mir1963, Mir196a-1, Mir1983, Mir1a-1, Mir200a, Mir200b, Mir203, Mir205, Mir208b, Mir211, Mir3063, Mir3065, Mir3073a, Mir3085, Mir3093, Mir31,
Mir338, Mir34a, Mir365-2, Mir3967, Mir449a, Mir449b, Mir489, Mir5101, Mir5135, Mir574, Mir592, Mir653, Mir670, Mir682, Mir7b, Mir802, Mir9-1, Mlc1, Mlf1, Mmd2, Mmel1, Mmp10, Mmp13, Mmp1a, Mmp20, Mmp25,
Mmp28, Mmp3, Mmp7, Mmp8, Mmp9, Mmrn1, Mnx1, Mobp, Mos, Mogat2, Morc4, Morn3, Morn4, Mov10l1, Moxd1, Mphosph6, Mpl, Mpo, Mpp7, Mptx2, Mpzl3, Mrfap1, Mrgprg, Mroh7, Mrpl35,
Mrpl9, Mrps18a, Ms4a1, Ms4a15, Msgn1, Msln, Msra, Mstn, Mt4, Mta1, Mag, Mthfd2l, Mtmr14, Mtss1, Mturn, Muc20, Muc21, Muc4, Mucl3, Mup4, Mxi1, Mybpc1, Mybph, Mycbpap, Myh3,
Myh6, Myh7, Myl2, Myl7, Mylk, Mylk2, Mylk4, Mymk, Myo6, Myoc, Myocos, Myom3, Myoz2, Myoz3, Mypn, Naalad2, Nacc2, Naglu, Nanog, Nat8f2, Nat8f6, Nat8l, Nav2, Nbea, Nccrp1,
Nckap1, Ncr1, Ndrg1, Ndrg4, Ndst3, Ndufa10, Ndufs4, Necab1, Nectin3, Nek2, Neo1, Nes, Neu2, Neu4, Neurl1a, Neurl1b, Neurog2, Nfe2l3, Nfia, Nfyc, Ngef, Nherf2, Nipal1, Nipal4, Nipsnap3b,
Nkain4, Nkapl, Nkd2, Nkx1-2, Nkx2-5, Nkx3-1, Nle1, Nlk, Nln, Nlrc5, Nlrp12, Nlrp4f, Nme8, Nmnat2, Nmu, Nnmt, Nod1, Nos2, Notch4, Noto, Nova2, Nox1, Nphs1, Nphs1os, Nppc,
Npr1, Npr2, Npvf, Nr1h5, Nr1i2, Nr4a3, Nrg2, Nrg4, Nrip2, Nrip3, Nsg2, Nt5c1a, Nt5e, Ntf5, Ntn4, Ntsr2, Nuak1, Nufip2, Nuggc, Nup214, Nupr2, Nxf3, Nxph4, Nynrin, Oasl2,
Oaz3, Obp2a, Odad3, Odf1, Olah, Olfm2, Olfr257, OLFR64, Olr1, Omt2a, Onecut3, Ooep, Oosp1, Oosp2, Opa1, Opalin, Or10ad1, Or10ad1b, Or10ad1c, Or10ak16, Or10c1, Or10h1, Or10h28, Or10j2, Or10k2,
Or10v1, Or10v5, Or11l3, Or11m3, Or13a1, Or13c7, Or13c7b, Or13c7c, Or13c7d, Or13c7e, Or13e8, Or13j1, Or13l2, Or13p3, Or13p4, Or1d2, Or1e1, Or1f12, Or1j12, Id3, Or1m1, Or2aa1, Or2ab1, Or2ad1, Or2ak4,
Or2ak5, Or2ak6, Or2ak7, Or2at1, Or2at4, Or2av9, Or2b11, Or2b28, Or2b6, Or2b7, Or2h1, Or2i1, Or2k2, Or2o1, Or2t26, Or2t29, Or2t44, Or2t45, Or2t46, Or2t48, Or2t49, Or2w1, Or2w25, Or2w3, Or2w3b,
Or2y14, Or2y1c, Or2y1f, Or2y6, Or2z2, Or3a1d, Or4a2, Or4d1, Or4d10c, Or4d11, Or4d2, Or4d2b, Or4f47, Or4f58, Or4f62, Or51a24, Or51a8, Or51ai2, Or51h1, Or51k1, Or51m1, Or51q1, Or51r1, Or51v8, Or52a24,
Or52a33, Or52a5, Or52a5b, Or52ae9, Or52b4, Or52h2, Or52i2, Or52k2, Or52m1, Or52m2, Or52z14, Or5af1, Or5af2, Or5au1, Or5b24, Or5b95, Or6b2, Or6b3, Or6e1, Or6k4, Or6k6, Or6k8, Or6n1, Or6s1, Or7c70,
Or7e165, Or7e176, Or7e177, Or7g32, Or7g35, Or8a1b, Or8b12c, Or8b9, Or8s10, Or8s16, Or8s2, Or8s5, Or8s8, Or9a7, Or9e1, Or9s13, Or9s14, Or9s15, Osbp2, Osbpl9, Otof, Otogl, Otop2, Otop3, Otud1,
Otud6b, Ovol2, P2rx3, P2rx6, P2ry12, P2ry13, P2ry2, P2ry6, P3h3, P4ha2, P4ha3, Pabir3, Pacrg, Pacsin1, Pals2, Panx2, Papolb, Papolg, Paqr5, Paqr8, Pard6g, Pate14, Pax4, Pbld1, Pcdh1,
Pcdh12, Pctp, Pcx, Pdcl2, Pde3b, Pde7b, Pde9a, Pdgfb, Pdk4, Pdlim4, Pdrg1, Pdzd4, Pdzd7, Pdzk1, Pear1, Pebp4, Pecam1, Pecr, Peg10, Peli1, Peli3, Perp, Pgap3, Pgap6, Pgc,
Ggt1, Pglyrp2, Pgpep1l, Phc2, Phf8l, Phldb1, Phyhip, Pigk, Pigr, Pik3ap1, Pik3r3, Pipox, Pitpnm3, Pitx3, Pkd2l1, Pkhd1l1, Pknox2, Pkp1, Pkp3, Pla2g10, Pla2g10os, Pla2g4d, Pla2g4f, Platr14, Platr26,
Platr9, Plau, Plcd4, Plch1, Pld2, Plekhb1, Plekhg3, Plekhh1, Plekhh3, Plekhm1, Plekhm3, Plg, Pllp, Plpp6, Plxdc1, Pm20d1, Pmis2, Pnoc, Podnl1, Poglut1, Poglut3, Rbp4, Polr3f, Pom121l12, Pom121l2,
Pon1, Postn, Potefam3a, Potefam3e, Pou1f1, Pou2af1, Pou2af2, Pou2af3, Pou2f3, Ppara, Pparg, Ppef1, Ppig, Ppil6, Ppl, Ppp1cb, Ppp1r13b, Ppp1r14d, Ppp1r2, Ppp1r26, Ppp1r3c, Ppp4r4, Prap1, Prdm11, Prelp,
Prickle3, Prkag3, Prkar1a, Prkcq, Prkcsh, Prkcz, Prkd3, Prkn, Procr, Prodh2, Prom2, Proz, Prph2, Prph, Prr5l, Prrg4, Prrt1, Prrt4, Prrx2, Prss16, Prss21, Prss22, Prss27, Prss28, Prss29, Prss30,
Prss34, Prss35, Prss36, Prss37, Prss38, Prss39, Prss54, Prtg, Psca, Psd2, Psma8, Psmb2, Pstpip1, Pstpip2, Ptch2, Ptchd3, Ptcra, Ptgds, Ptger3, Ptgis, Pth1r, Ptpn5, Ptprn, Ptpru, Ptx4,
Pvalb, Pygo1, Pyy, Qrich2, R3hdml, Rab11fip2, Rab11fip4, Rab11fip4os2, Rab15, Rab17, Rab19, Rab31, Rab34, Rab9b, Rabep1, Rad21l, Radil, Rag1, Ramp2, Ramp3, Ranbp6, Rapgef3, Rarg, Rasal1, Rasgef1a,
Rasgef1c, Rasip1, Rasl10a, Rasl10b, Rasl11a, Rasl12, Rassf5, Rbbp8nl, Rbm20, Rbpjl, Rbpms2, Rd3, Rdh1, Rdh12, Rdh19, Rdh7, Rdh8, Reck, Reno1, Rflnb, Rftn2, Rgl1, Rgl3, Rgn, Rgs10,
Rgs20, Rgs22, Rgs3, Rgs6, Rhbdf1, Rhbg, Rhcg, Rhob, Rhou, Rhov, Rhpn1, Rhpn2, Ric8b, Rimklb, Rims4, Rin3, Cck, Rln1, Rnase11, Rnase13, Rnase2b, Rnase9, Rnf11, Rnf112, Rnf43,
Robo4, Rock1, Ropn1, Ros1, Rp1, Rpl11, Rprml, Rps6kb1, Rtbdn, Rtl5, Rtl9, Rtn4r, Rtn4rl1, Rtn4rl2, Rttn, Rundc3a, Rxfp1, Rxra, Ryr2, S100a16, S100a3, S100a5, S100a7a, S100a9, S1pr5,
Saa1, Saa2, Sack1f, Sall2, Sardh, Sarm1, Saxo1, Saxo4, Sbf2, Sbk1, Sbk2, Sbp, Sbsn, Scara3, Scd4, Scimp, Scml4, Scn2b, Scn4a, Scn4b, Scnn1a, Scoc, Scrg1, Scrt2, Sctr,
Scube2, Sdc3, Sdc4, Sdr9c7, Sec14l3, Sec14l5, Sele, Selp, Sema3f, Sema4c, Sema4f, Sema6c, Semg1, Senp3, Sla, Septin12, Septin14, Serinc2, Serp2, Serpinb10, Serpinb11, Serpinb13, Serpinb1c, Serpinb5, Serpinb6c,
Serping1, Serpinh1, Sesn3, Sez6, Sfi1, Sfr1, Sfta2, Sftpb, Sftpc, Sfxn3, Sgca, Sgce, Sgk2, Sgsh, Sgtb, Sh2d2a, Sh3bp5, Sh3pxd2b, Shank1, Shbg, Shc4, Shfl, Shisal2a, Shisal2b, Shroom1,
Siah3, Sigmar1, Sinhcaf, Skap1, Skida1, Slamf9, Slc12a1, Slc12a8, Slc13a2, Slc13a2os, Slc13a4, Slc14a1, Slc15a2, Slc16a5, Slc17a1, Slc17a2, Slc17a3, Slc17a7, Slc18b1, Slc1a2, Slc22a17, Slc22a6, Slc23a2, Slc24a1, Slc25a26,
Slc25a54, Slc26a11, Slc26a3, Slc26a5, Slc26a9, Slc28a1, Slc28a3, Slc34a1, Slc35f2, Slc36a1os, Slc36a2, Slc38a1, Slc38a3, Slc41a1, Slc41a2, Slc44a3, Slc47a1, Slc47a2, Slc4a1, Slc4a10, Slc4a5, Slc4a8, Slc5a1, Slc5a2, Slc5a4a,
Slc5a4b, Slc60a1, Slc68a2, Slc6a13, Slc6a18, Slc6a19, Slc6a19os, Slc6a20a, Slc6a21, Slc6a3, Slc6a4, Slc7a4, Slc7a8, Slc9a5, Slc9a7, Slc9b1, Slco2b1, Slco4a1, Slfn1, Slfn3, Slfn4, Slfn5, Slfn5os, Slit1, Slurp2,
Smagp, Smarca2, Smarcd3, Smco3, Smim23, Smim43, Smox, Smpd2, Smpdl3b, Smurf1, Snai2, Snn, Snora21, Snora47, Snph, Snrpb, Snu13, Snx24, Snx8, Soat1, Socs1, Sostdc1, Sowahd, Sox10, Sox13,
Sox18, Sox30, Sox6, Sp6, Spaca3, Spaca5, Spag11b, Sparc, Spata13, Spata18, Spata21, Spata22, Spata3, Spata31d1a, Spata31d1b, Spata46, Spata6l, Spdyaos, Spdye4a, Spesp1, Spin4, Spink7, Spink8, Spint3, Spint4,
Spint5, Spmip2, Spmip6, Spns2, Spry1, Sptb, Sptbn4, Spz1, Sqor, Srarp, Src, Srcin1, Srd5a2, Srms, Sros1, Srpx2, Srrm3, Srxn1, Ssc4d, Ssh1, Sstr2, Sstr3, St3gal6, Stac2, Stat5b,
Stau2, Stbd1, Sting1, Stk3, Stk32c, Stmn3, Stmnd1, Stox1, Stra6, Stra6l, Stra8, Strc, Strip2, Stx17, Styk1, Sult2b1, Sult5a1, Sult6b1, Sult6b2, Svs3b, Svs4, Svs5, Svs6, Sycp1, Sycp1-ps1,
Syde1, Syk, Sympk, Syn1, Synb, Sync, Syndig1l, Syne1, Synpo, Synpo2, Synpo2l, Sypl2, Syt10, Syt13, Syt3, Sytl4, Taar3, Taar4, Taar5, Taar6, Taar7f, Taar8a, Taar8b, Taar8c, Taar9,
Tac2, Tacc2, Tacr2, Taf13, Taf7l, Tafa2, Tal2, Tanc2, Tas2r135, Tbata, Tbc1d12, Tbc1d16, Tbc1d2, Tbca, Tbpl2, Tbx10, Tbx19, Tbx21, Tceal1, Tceal5, Tceal7, Tcf20, Tctn3, Tdrd1, Tdrd5,
Tdrkh, Tecta, Tectb, Teddm1a, Teddm3, Tekt1, Tent5b, Tet1, Tex12, Tex15, Tex19.1, Tex28, Tex50, Tex56, Tfdp2, Tff2, Tff3, Tg, Tgm4, Tgm5, Tgm6, Tgm7, Tgtp1, Th, Tha1,
Them5, Thnsl2, Tie1, Tigd4, Timd5, Timp1, Timp4, Tiparp, Tlcd3a, Tlcd3b, Tlcd4, Tldc2, Tlr1, Tlx1, Tm4sf20, Tm4sf5, Tmcc2, Tmco2, Tmem100, Tmem119, Tmem121, Tmem121b, Tmem126b, Tmem130, Tmem151a,
Tmem151b, Tmem154, Tmem158, Tmem169, Tmem182, Tmem215, Tmem252, Tmem255b, Tmem269, Tmem35a, Tmem39a, Tmem45a, Tmem45a2, Tmem52, Tmem63c, Tmem86a, Tmem9, Tmem92, Tmigd1, Tmod1, Tmod2, Tmprss6, Tmt1a2, Tmt1a3, Tnfaip6,
Tnfrsf1b, Tnfrsf9, Tnfsf4, Tnni1, Tnnt2, Tnrc6c, Tom1l1, Top6bl, Topaz1, Lcp1, Tpm2, Tpsab1, Tpsb2, Tpsg1, Tpte, Traf1, Traf6, Trappc3l, Trarg1, Treh, Trem1, Trhr, Trim14, Trim30b, Trim31,
Trim40, Trim54, Trim62, Trim63, Trim68, Trp53i11, Trpc1, Trpd52l3, Trpv6, Tsc22d1, Tsen2, Tsga10, Tsga13, Tshb, Tsix, Tsks, Tsku, Tslp, Tspan12, Tspan33, Ttbk1, Ttc23l, Ttc24, Ttc34, Ttc6,
Ttc8, Ttll8, Ttll9, Ttr, Tuba1a, Tuba3a, Tubal3, Tubd1, Tubg2, Tvp23b, Txndc5, Txndc8, U90926, Uaca, Ubl4b, Ucn, Ucn3, Ufc1, Ugt1a10, Ugt1a2, Ugt1a7c, Ugt3a1, Unc45b, Uox, Upb1,
Upk2, Upk3bl, Upp1, Urad, Urb1, Ush1g, Usp37, Usp44, Uts2b, Uts2r, Vangl1, Vax2, Vax2os, Vcam1, Vdr, Vip, Vipr2, Vit, Vmn1r235, Vmn1r36, Vmn1r39, Vmn2r1, Vmn2r120, Vmn2r27, Vmn2r83,
Vpreb1b, Vrtn, Vsig1, Vsig10, Vsig8, Vtcn1, Vtn, Vwa5b2, Vwf, Wbp2nl, Wbscr25, Wdr19, Wdr24, Wdr36, Wdr86, Wee2, Wfdc1, Wfdc12, Wfdc13, Wfdc15b, Wfdc17, Wfdc18, Wfdc2, Wfdc21, Wfdc6a,
Wfdc6b, Wfdc8, Wif1, Wnk3, Wnt8a, Wnt8b, Wnt9b, Xaf1, Xirp1, Xkr7, Xtbd1, Xylt2, Ybx2, Yipf6, Ypel1, Zan, Zbtb16, Zbtb46, Zbtb8a, Zbtb8b, Zc3h13, Zdhhc22, Zfhx3, Zfp105, Zfp133-ps,
Zfp248, Zfp277, Zfp286, Zfp287, Zfp3, Zfp354c, Zfp358, Zfp385c, Zfp395, Zfp467, Zfp541, Zfp57, Zfp608, Zfp697, Zfp707, Zfp763, Zfp811, Zfp819, Zfp846, Zfp867, Zfp870, Zfp872, Zfp879, Zfp92, Zfp941,
Zfp959, Zfta, Zfyve9, Zkscan1, Zkscan4, Zkscan8, Zmym4, Zmynd11, Zmynd15, Zp1, Zp3, Zp3r, Zscan5b, Zswim5, Zswim6, Zyg11a
